Disease: palmoplantar keratoderma-deafness syndrome
Species: Danio rerio
Database: Alliance of Genome Resources disease annotations
Description: A syndrome characterized by sensorineural hearing loss and progressive hyperkeratosis of the palms and soles that has material basis in heterozygous mutation in the GJB2 gene on chromosome 13q12.11.
Identifier: DOID:0111505
Synonyms: diffuse palmoplantar keratoderma with deafness; focal palmoplantar keratoderma with sensorineural deafness; hereditary palmoplantar keratoderma with deafness; Palmoplantar Hyperkeratosis-Deafness Syndrome; Palmoplantar Hyperkeratosis-Hearing Loss Syndrome; palmoplantar keratoderma and sensorineural deafness
Parent terms: is a autosomal dominant disease; is a sensorineural hearing loss; is a syndrome; is a palmoplantar keratosis
Evidence codes: IEA electronic annotation

Associated genes (1):
- gjb8 (gap junction protein beta 8): implicated via orthology, IEA based on GJB2 (Hsa)
